GO0009267 cellular response to starvation
Mus musculus, miEAA, miRWalk GO mature

microRNAs (12):
mmu-miR-30a-5p mmu-miR-149-5p mmu-miR-93-5p mmu-miR-190a-5p mmu-miR-181a-5p mmu-miR-195a-5p mmu-miR-199a-5p mmu-miR-449a-5p mmu-miR-34a-5p mmu-miR-7b-5p mmu-miR-26a-5p mmu-miR-9-5p
